Relations of Homo sapiens ZNF462 in curated interaction databases, through Pathway Commons

ZNF462 interacts with ABHD10 (BioGRID) [PMID 33961781]; AIFM1 (IntAct/BioGRID) [PMID 27705803]; AKAP8 (DIP) [PMID 23995757]; ANKRA2 (IntAct/BioGRID) [PMID 25752541]; AR (BioGRID) [PMID 35785414]; ASH2L (DIP) [PMID 23995757]; BPTF (DIP) [PMID 23995757]; C17orf49 (DIP) [PMID 23995757]; CALU (IntAct/BioGRID) [PMID 27705803]; CBX1 (IntAct/BioGRID) [PMID 27705803]; CBX3 (IntAct/BioGRID) [PMID 27705803, 33961781, 34079125]; CBX5 (IntAct/BioGRID) [PMID 20562864, 27705803, 28514442, 33961781]; CENPA (BioGRID) [PMID 34079125]; CFTR (IntAct) [PMID 35156780]; CHD4 (BioGRID) [PMID 32744500]; COIL (BioGRID) [PMID 34079125]; CTBP1 (IntAct) [PMID 31041561]; CXXC1 (DIP) [PMID 23995757]; D2HGDH (IntAct/BioGRID) [PMID 27705803, 28514442, 33961781]; DCAF1 (BioGRID) [PMID 33961781]; DHX40 (BioGRID) [PMID 34079125]; DNAJB11 (IntAct/BioGRID) [PMID 27705803]; DOT1L (BioGRID) [PMID 35850772]; DPY30 (IntAct/DIP) [PMID 23995757]; EHMT1 (IntAct/BioGRID) [PMID 27705803, 28514442, 33961781].
ZNF462 interacts with EHMT2 (IntAct/BioGRID) [PMID 27705803, 28514442, 32296183, 33961781]; EZH2 (BioGRID) [PMID 27634302]; FBXO7 (BioGRID) [PMID 27503909]; FEV (IntAct/BioGRID) [PMID 35140242]; GATA4 (BioGRID) [PMID 35182466]; H3C1 (BioGRID) [PMID 36089195]; H3C10 (BioGRID) [PMID 36089195]; H3C11 (BioGRID) [PMID 36089195]; H3C12 (BioGRID) [PMID 36089195]; H3C2 (BioGRID) [PMID 36089195]; H3C3 (BioGRID) [PMID 36089195]; H3C4 (BioGRID) [PMID 36089195]; H3C6 (BioGRID) [PMID 36089195]; H3C7 (BioGRID) [PMID 36089195]; H3C8 (BioGRID) [PMID 36089195]; HCFC1 (DIP) [PMID 23995757]; HMGXB4 (DIP) [PMID 23995757]; HNF4A (IntAct/BioGRID) [PMID 35140242]; HNRNPL (BioGRID) [PMID 28611215]; HYPK (BioGRID) [PMID 23272104]; KIF20A (BioGRID) [PMID 31586073]; KLHL21 (IntAct/BioGRID) [PMID 27705803]; KMT2B (DIP) [PMID 23995757]; MEN1 (BioGRID) [PMID 35850772]; MTA2 (DIP) [PMID 23995757].
ZNF462 interacts with NEK4 (IntAct/BioGRID) [PMID 25798074]; NUP43 (BioGRID) [PMID 37689310]; PAX6 (IntAct/BioGRID) [PMID 35140242]; POLR1E (BioGRID) [PMID 34079125]; RBBP4 (DIP/BioGRID) [PMID 23995757, 37689310]; RBBP5 (DIP) [PMID 23995757]; RBBP7 (BioGRID) [PMID 37689310]; RCN2 (IntAct/BioGRID) [PMID 27705803]; RNF4 (BioGRID) [PMID 29180619]; RUVBL2 (IntAct/BioGRID) [PMID 27705803]; SATB2 (DIP) [PMID 23995757]; SCGB2A1 (IntAct/BioGRID) [PMID 27705803]; SLX4 (BioGRID) [PMID 37071664]; SMARCA1 (DIP) [PMID 23995757]; SMARCA5 (DIP) [PMID 23995757]; SNRNP40 (BioGRID) [PMID 37689310]; SOX2 (IntAct/BioGRID) [PMID 23667531, 35140242]; SUMO1 (IntAct) [PMID 17000644]; TCOF1 (IntAct/BioGRID) [PMID 30021884]; TEAD1 (IntAct/BioGRID) [PMID 35140242]; TFAP4 (BioGRID) [PMID 19505873]; TIPARP (BioGRID) [PMID 35439318]; TLX1 (IntAct/BioGRID) [PMID 35140242]; TRIM28 (IntAct/BioGRID) [PMID 27705803]; TULP3 (IntAct/BioGRID) [PMID 23414517].
ZNF462 interacts with VIRMA (BioGRID) [PMID 29507755]; WDR5 (DIP/BioGRID) [PMID 23995757, 33472061]; WIZ (IntAct/BioGRID) [PMID 27705803, 28514442, 33961781]; XAGE2 (BioGRID) [PMID 33961781]; ZMYM2 (BioGRID) [PMID 32891193]; ZNF644 (IntAct/BioGRID) [PMID 27705803, 28514442, 33961781].